DMRT2 (Homo sapiens): relations recorded in MSigDB transcription factor motif sets

DMRT2 has its expression controlled by CRX; ESRRA; FOXA1; VDR.